Life stage: 218 min post first-cleavage Ce
Species: Caenorhabditis elegans
Database: WormBase development annotations
Description: The time period encompassing the 218th minute post first cleavage at 20 Centigrade with respect to Sulston's lineage tree.
Identifier: WBls:0000329
Parent terms: is a occurrent; is a C. elegans life stage occurring during gastrulation; part of gastrulating embryo Ce

Genes expressed at this stage: WBPaper00040986 (111):
hlh-3, sdz-28, F21D5.9, saeg-2, irx-1, tps-2, pha-4, ges-1, hlh-26, nhr-49, cdc-5L, dsl-1, cep-1, nhr-57, nhr-171, attf-2, mep-1, mir-61, lin-13, tbx-9, lsy-27, elt-1, egl-5, C25D7.10, rbm-26,
glp-1, ceh-27, pros-1, gadr-1, tbx-35, hlh-1, mml-1, myrf-2, fkh-4, F16B12.6, elt-6, pal-1, alr-1, moe-3, T22C8.3, sup-37, ttx-3, skr-8, ceh-21, unc-130, zip-8, pgp-2, tlp-1, R144.3, lgmn-1,
lin-1, cnd-1, lir-2, swsn-7, ceh-43, pes-1, hmg-1.2, mel-28, elt-2, vab-7, nhr-25, sma-9, pax-3, nhr-69, nob-1, nhr-79, eef-1A.1, tbx-11, ref-1, ceh-16, sdz-38, isw-1, ref-2, rad-54.L2, B0310.2,
nfyb-1, hlh-16, nhr-23, egl-27, pgp-3, cwn-1, lin-39, zip-9, pbrm-1, aptf-4, tbx-8, ceh-41, eor-1, C50F7.5, nhr-67, mab-5, tbx-37, ceh-36, nhr-68, hnd-1, mnm-2, tbx-38, dmd-4, nhr-2, madf-10,
mir-57, his-72, dpy-31, lin-32, attf-4, dpl-1, dhhc-10, lin-11, ceh-6, lin-26, die-1
